Phenotype: Ubiquitin-positive cerebral inclusion bodies
Species: Homo sapiens
Database: Human Phenotype Ontology gene annotations
Description: Nuclear or cytoplasmic aggregates that show positive staining with antibodies against ubiquitin within cells of the brain.
Identifier: HP:0012083
Parent terms: is a Cerebral inclusion bodies

Genes with this phenotype in their diseases (4):
- FMR1 (fragile X messenger ribonucleoprotein 1): Fragile X-associated tremor/ataxia syndrome (ORPHA:93256, frequent)
- HNRNPA1 (heterogeneous nuclear ribonucleoprotein A1): Inclusion body myopathy with Paget disease of bone and frontotemporal dementia (ORPHA:52430, very frequent)
- HNRNPA2B1 (heterogeneous nuclear ribonucleoprotein A2/B1): Inclusion body myopathy with Paget disease of bone and frontotemporal dementia (ORPHA:52430, very frequent)
- VCP (valosin containing protein): Inclusion body myopathy with Paget disease of bone and frontotemporal dementia (ORPHA:52430, very frequent)
